Jensen DISEASES
Organism: Homo sapiens
Source: Enrichr
Each entry lists genes associated with a disease.

Social phobia: OSBP2, NBAS, KCTD1, ESPN, ASPRV1, WDHD1
Spastic hemiplegia: HFM1, CAPN15, MAPDA, TDG, LY86, LY96, SP9, GAS7
Spastic quadriplegia: FUCA1, ABHD12, GNPAT, FUCA2, SEPSECS, AHDC1
Specific phobia: NBAS, CTU2, UST, FMR1, SNRPD1, COMT
Speech disorder: SMCP, EPGN, ZNF280D, ATP13A4, KIAA0319
Spina bifida occulta: HES7, RNGTT, SLC26A2, DMRT2, LAMA5, TRAPPC2B, PERP, JARID2
Spinocerebellar ataxia type 17: TBP, JPH3, HSPA8, TREH, HAP1, DLL1
Spinocerebellar ataxia type 31: PLEKHG4, BEAN1, SETX, SRSF1, NEDD4, TGM5
Spiradenoma: CLEC2A, PHLDA1, GSTA2, KRT15, DKK2
Splenic infarction: MAS1L, CPA1, PIEZO1, HORMAD1, PCSK1N
Splenic marginal zone lymphoma: GNG11, ZNF608, PLA2G4D, AMOTL1, TMEM209, SMYD1
Spondylolysis: PTPRN2, FUS, RPL32, RPL34, FTH1, CD2BP2, GDF5, PGRMC1
Sporotrichosis: EMB, BTNL2, MOGS, CALM2, CALM3, CALM1
Spotted fever: PPP1R14A, GLRX5, PMPCA, HSPD1, CD40LG, CS
St. Louis encephalitis: NXT1, IFNA8, SNORA73B, CFAP410, RAF1
Stickler syndrome: COL2A1, COL11A2, COL9A2, COL9A1
Strongyloidiasis: LTV1, CD79A, TCL1B, CD4, IVD, OR2H2, SLC25A31, ARAP2
Subclavian artery aneurysm: SLC25A16, GALNT3, SAA1, PCSK1N, MYH11
Subdural empyema: SNORD81, BNC1, IKBKG, TSPAN33, SDSL, PGBD1
Suppression amblyopia: GPR17, GRM6, UBL4A, APTX, NBL1
Supratentorial primitive neuroectodermal tumor: SLITRK3, ERV3-1, SLITRK2, SLITRK5, MPRIP, SLITRK6
Swine influenza: CPSF2, TREH, IFI35, APOL2, FGD1, WARS2, TGM3
Syndromic intellectual disability: PRMT7, MORF4L2, LINC01089, MED25, DPH1, TCEAL1, RHOF, TELO2
Syringoma: KRT5, CMAS, S100A2, PSG5, PIP, CEACAM5, KRT14, KRT10
Syringomyelia: OBP2A, CWC22, ERLEC1, MAN1B1, MON1A, TSLIG1, SLC12A7, EDC3
T cell deficiency: ZAP70, ZBTB1, CD40LG, FOXN1, IL2
T lymphocyte deficiency: PNP, SMARCAL1, CD3G, RAP1GAP, RNASE1
Tabes dorsalis: NAA50, SPTLC1, DUT, SH3BP5, KCNA5, RAB7A
Tangier disease: ABCA3, NIPSNAP3B, ABCA7, ABCA4, ABCB5, NAP1L3
Temporal lobe epilepsy: HSA-MIR-6781-5P, HSA-MIR-8071, AHSG, MIR4322, WAPL
Tenosynovitis: LHB, CCL8, AKTIP, SIK1, SPAG16
Teratocarcinoma: TSKS, EPB41L4A, PPP4R3B, FBXW10, CLDN24, CTNNA2, AP2A1
Tetanus neonatorum: ACE2, ZBP1, MNT, URI1, MEPE, OPRM1, HES1
Thoracic aortic aneurysm: SMAD3, ACTA2, TGFBR1, MYH11, FBN1, TGFBR2, PRKG1
Thoracic outlet syndrome: HHAT, FMN1, KANTR, MRPL49, SKAP2, NMT1
Thrombophilia: PROC, THBD, F9, F2, PLG, HRG, F5
Thrombophlebitis: FGG, SUSD1, CNTN6, F11, SV2C, OTUD7A, F5
Thyroid adenoma: RET, TG, ZBTB35, NIBAN1, STT3A, ZNF138, TSHR
Tic disorder: PICALM, COL27A1, POLR3B, HDGFL1, PHEX
Tooth erosion: TUFT1, AMBN, TFIP11, AMELY, CPM
